H3K27me3_Brain Cingulate Gyrus
Homo sapiens, Harmonizome dataset Roadmap Epigenomics Histone Modification Site Profiles

Set type: histone modification site profile
Association: gene-histone modification site profile associations by modification of histone near gene in cell or tissue
Measurement: histone DNA-binding by ChIP-seq

Genes (451):
NRCAM, ANKRD18A, GABRA4, BEGAIN, FAT1, RIN3, OR5P2, DOC2A, LOC100129083, SYT4, PRSS55, FAM181B, LGI1, BMAL2, RTBDN, MIR34B, PALMD, ABCA12, TEX35, ACP5, PPARG, STRIP2, EGFL7, TDRD5, TG,
CLEC6A, CACNA1A, RGS4, RNF207, POU3F4, KLHL35, CSPG4, TFR2, NACA4P, ECHDC2, CDH10, PCSK6, SIRPB2, AKAP13, ADCY4, FAM216B, SHC3, LOC341056, PROB1, OR56A5, WNT7A, NMBR, SEMA5B, MLPH, LINC01548,
MIR148A, DRD4, TCF24, SLC43A3, OR12D2, PCDHA2, RPP25, OR2Y1, MIR4520-1, NPW, TTLL2, C12orf56, CACNA2D3, EPB41L3, KRT78, ANO3, MC5R, LGR5, TEAD2, ACAN, STYK1, CORT, INPP4B, SLC6A1, LRRFIP1,
ATP12A, LOC653486, CACHD1, LOC644838, MXRA8, ADAMTS9-AS2, NEUROG2, ZFR2, KCNA5, GABRD, LOC440896, FOXL2, FAM107A, CPXM2, UGT3A2, TPBG, CLDN5, ID2B, RGS22, FHL3, PCDHB8, CAMSAP3, PLBD1, STK3, TRNP1,
SLC45A4, LOC100132111, AADAC, CRACDL, COL6A5, KCNG3, PI3, IL10, CHST2, SLC30A3, PADI3, TPM1, CELSR1, GRXCR2, EPHA7, MIR4520-2, KRT23, HRG, LINC00336, SNX31, RGS8, L3MBTL1, LY6E-DT, ALPI, NPY5R,
TSHZ2, SCRT1, NFATC4, IL1RN, RARRES2, CDH7, PLPPR4, CD207, CLDN17, FAM238C, HS6ST3, SH3RF2, PCDH8, MSX1, ASCL2, LOC407835, NSUN7, OR6V1, LOC646268, NIPAL1, MUC12, ERN2, SVEP1, MIR449A, CELF3,
FOXD2, SULT4A1, MIR34C, ILDR1, CLDN18, GPR149, CCKBR, FSIP2, CLDN4, SHISA8, CD3G, SALL3, IL20RA, KCNJ8, TACC1, CD300LF, STC1, SLC67A1-AS, PTGER3, APCDD1L, MIR411, GABRR3, FYB2, HOXD9, LCE6A,
PNMA2, NPM2, EPHB1, NR1H4, CPAMD8, LYN, ANK3, MIR1253, GALP, DIPK1B, RASSF9, CD1B, MIR299, MIR4291, MIR449B, OR7C1, PABPC4L, SSTR2, B3GAT2, PRAG1, PIANP, STEAP4, CLDN3, PCDH20, OPRK1,
ANKRD55, ABCC13, GABRG2, CCDC3, LINGO3, HJV, PCDHGC4, FREM3, SUSD1, PAEP, MIR190B, FAM3D, COBLL1, TCHH, RTN4RL2, KRTAP3-1, LRRC18, MIR9-1HG, DPEP3, ITGA11, G6PC1, ZNF663P, ADGRG2, TNK1, ACSS3,
SEZ6, CAV2, CYP4F22, H1-7, HES2, PCSK2, RGS14, MS4A3, COL11A1, LRRC38, BCL6B, EMB, PRR35, IL12B, CADM3, CYMP, ADAMTS10, COMP, F2RL1, SLC16A5, IL17C, CNMD, HOXA10, ADGRD1, MRAP2,
CHRNA2, OR5AU1, TRPM1, CYYR1, MIR1257, IL22, ICA1, NUDT16L2P, GALNT3, CHST8, ADAMTSL3, CLEC2L, IRAG1, MTNR1A, COL4A2, SKOR1, MATK, KDR, FAM43B, TNFRSF10B, MGC27382, TMEM132D, LOC442497, LRRC25, SH3GL2,
GAD1, KCNB2, MYO18B, OR1A2, RASL12, BPIFB6, VSNL1, DEFB110, C5orf52, FXYD5, CBLC, MCTP1, LCE1A, LINC00114, SULT2B1, CRISP2, RGS7BP, CERS3, CCDC172, SIX4, KEL, SLC15A1, OR2D2, SYPL2, SRD5A2,
IL6, SLC30A8, AIFM3, DLEC1, FRAS1, MATN4, MIR377, WNT11, ATF7IP2, PTPRD, GRM7, FBN3, SYT1, CYP11A1, ZNF232, SFRP4, PIRT, EOMES, SMAGP, KIAA1755, ZFP42, FOXL2NB, SLC6A2, ATP2A3, PALM2AKAP2,
ERICH3, SEC14L4, ADAM7, TLR2, LRRC55, ATRNL1, RD3, FLJ36000, THBS2, LY6E, ICAM5, PTH2R, CD72, CACNB2, LIF, CASC15, UBXN10, CLEC14A, SIGLEC16, ADAMTS7, MIR184, IL37, PODN, GAS2, HOXA10-HOXA9,
BDKRB2, CIMAP1C, F13A1, C8orf34, GNA14, LOC145837, FHIP1A, SLC34A2, TMT1B, ATP4A, BCL2L10, TAFA2, BMP8B, MCHR1, ITIH5, DLGAP2, ACTL6B, SLIT3, CYB5R2, LMOD1, ANKRD34B, SEZ6L, PTGIS, MYCN, TERT,
CMKLR1, KRTAP21-1, TUBB3, OC90, CDYL2, SNAI2, MGST1, TRPM3, LMO3, CNTNAP5, PAK5, NCRUPAR, FRMD3, TAS2R38, IQCF5, MOCOS, SCUBE2, LRAT, SHISA3, MMP9, NBL1, TRPA1, VAX1, ATP8A2, CYP2F1,
LCN10, OR6T1, ECHDC3, TNFRSF1A, OLFML2B, HCRTR1, DDAH1, SCGB1C1, EHHADH, UNC5D, FBP2, OR7A10, PTGES, IKBKE, CRB3, CWH43, GABRG3, COXFA4L2, FBXO39, LOC200726, KLHDC7B, OLFM3, KRT20, LINC01565, ERVMER34-1,
ST6GAL1, COX6B2, NPPB, MT1G, CASKIN1, TMEM130, TRPC3, KLHL1, PTPRG, C1QTNF12, OR52D1, GLP2R, PLSCR1, DOK5, SYN3, CACNB4, DTX1, TSPAN13, PALM3, LOC100506172, KCNV1, NMU, TMEM74B, TRIM58, SV2C,
ROCK1P1
